GO term: SUMO-specific endopeptidase activity
Species: Homo sapiens
Database: Gene Ontology annotations
Description: Catalysis of the hydrolysis of peptide bonds between an alpha-carboxyl group and an alpha-amino group within the small conjugating protein SUMO.
Identifier: GO:0070139
Parent terms: is a ubiquitin-like protein-specific endopeptidase activity
Aspect: molecular function
Evidence codes: EXP inferred from experiment; IBA biological aspect of ancestor; IDA direct assay; IEA electronic annotation; IMP mutant phenotype; ISS sequence or structural similarity

Genes annotated directly (5):
- SENP5 (SUMO specific peptidase 5): enables, EXP PMID:16608850; EXP PMID:17591783
- SENP7 (SUMO specific peptidase 7): enables, ISS; IBA; IEA
- SENP2 (SUMO specific peptidase 2): enables, IDA PMID:11896061; EXP PMID:16608850; EXP PMID:17591783; IEA
- SENP6 (SUMO specific peptidase 6): enables, IMP PMID:20212317; IBA
- SENP1 (SUMO specific peptidase 1): enables, EXP PMID:16608850; EXP PMID:17591783; IDA (has input ALKBH5) PMID:34048572; IDA (has input ALKBH5) PMID:37257451; 1 more
